# lipid translocation

Organism: Caenorhabditis elegans
Source: Gene Ontology annotations
Aspect: biological process
Evidence codes: IEA electronic annotation

The translocation, or flipping, of lipid molecules from one monolayer of a membrane bilayer to the opposite monolayer.

Genes annotated directly (3):
- pitp-1 (DDHD domain-containing protein): involved in, IEA
- Y54F10AR.1 (Phosphatidylinositol transfer protein N-terminal domain-containing protein): involved in, IEA
- Y71G12B.17 (Phosphatidylinositol transfer protein N-terminal domain-containing protein): involved in, IEA

Further genes annotated to more specific terms (22):
epg-3, tat-5, T19A6.1, tat-4, tat-6, chat-1, scrm-5, scrm-1, cdc-50.B, tat-3, tat-1, scrm-8, scrm-2, scrm-7, tat-2, atg-9, W03G11.2, ced-8, scrm-3, scrm-6, scrm-4, rfth-1

Identifier: GO:0034204
Synonyms: intramembrane lipid transfer
Parent terms: is a lipid transport; is a regulation of membrane lipid distribution
Child terms with annotated genes: glycolipid translocation (1); phospholipid translocation (21)
